Organism: Schizosaccharomyces pombe
Source: PomBase single-locus phenotype annotations
Further genes annotated only to more specific terms: 613

Genes whose perturbation gives this phenotype (145):
- aah3 (GPI-anchored glycosyl hydrolase family 13 protein): aah3delta (deletion, experimental phenotypic) PMID:25373780
- abo1 (ATPase histone chaperone Abo1): abo1delta (deletion, experimental phenotypic) PMID:25373780
- amk2 (serine/threonine protein kinase AMPK (beta) regulatory subunit Amk2): amk2delta (deletion, experimental phenotypic) PMID:25373780
- apl4 (AP-1 complex subunit gamma): apl4delta (deletion, experimental phenotypic) PMID:25373780
- are2 (acyl-coA-sterol acyltransferase Are2): are2delta (deletion, experimental phenotypic) PMID:25373780
- arf6 (ADP-ribosylation factor-like protein Arf6): arf6delta (deletion, experimental phenotypic) PMID:25373780
- arp42 (SWI/SNF and RSC complex subunit Arp42): arp42delta (deletion, experimental phenotypic) PMID:25373780
- bmt2 (rRNA (adenine) methyltransferase Bmt2): bmt2delta (deletion, experimental phenotypic) PMID:25373780
- brl2 (histone H2B-K119 ubiquitin ligase complex (HULC) subunit, ubiquitin-protein ligase E3 Brl2): brl2delta (deletion, experimental phenotypic) PMID:25373780
- cbp1 (ARS-binding protein Cbp1): cbp1delta (deletion, microscopy) PMID:9024682; cbp1+ (wild_type, Overexpression, microscopy) PMID:9024682
- ccq1 (shelterin complex HEAT repeat subunit Ccq1): ccq1delta (deletion, experimental phenotypic) PMID:25373780
- ccr1 (NADPH--hemoprotein reductase): ccr1delta (deletion, experimental phenotypic) PMID:25373780
- ccr4 (CCR4-Not complex subunit Ccr4): ccr4delta (deletion, experimental phenotypic) PMID:25373780
- cdt2 (WD repeat protein Cdt2): cdt2delta (deletion, experimental phenotypic) PMID:25373780
- cgs1 (cAMP-dependent protein kinase regulatory subunit Cgs1): cgs1delta (deletion, experimental phenotypic) PMID:25373780
- clr3 (class 2 histone deacetylase Clr3): clr3delta (deletion, experimental phenotypic) PMID:25373780
- cph1 (Clr6 histone deacetylase-associated PHD protein-1 Cph1): cph1delta (deletion, experimental phenotypic) PMID:25373780
- cph2 (Clr6 histone deacetylase-associated PHD protein-2 Cph2): cph2delta (deletion, experimental phenotypic) PMID:25373780
- cps3 (zinc finger protein Cps3): cps3delta (deletion, experimental phenotypic) PMID:25373780
- csc4 (protein Csc4): csc4delta (deletion, experimental phenotypic) PMID:25373780
- csn1 (COP9/signalosome complex subunit Csn1): csn1delta (deletion, experimental phenotypic) PMID:25373780
- csn2 (COP9/signalosome complex subunit Csn2): csn2delta (deletion, experimental phenotypic) PMID:25373780
- csx1 (RNA-binding protein Csx1): csx1delta (deletion, experimental phenotypic) PMID:25373780
- ctp1 (CtIP family endonuclease): ctp1delta (deletion, experimental phenotypic) PMID:25373780
- ctu2 (cytosolic thiouridylase subunit Ctu2): ctu2delta (deletion, experimental phenotypic) PMID:25373780
- cuf1 (Cu-sensing transcription factor Cuf1): cuf1delta (deletion, experimental phenotypic) PMID:25373780
- cwf12 (protein Cwf12): cwf12delta (deletion, experimental phenotypic) PMID:25373780
- cys11 (cysteine synthase): cys11delta (deletion, experimental phenotypic) PMID:25373780
- dep1 (Rpd3L histone deacetylase complex subunit, Sds3-like family protein Dep1): dep1delta (deletion, experimental phenotypic) PMID:25373780
- did4 (ESCRT-III subunit protein DID4): did4delta (deletion, experimental phenotypic) PMID:25373780
- dip1 (endocytosis protein Dip1): dip1delta (deletion, experimental phenotypic) PMID:25373780
- dph3 (diphthamide biosynthesis protein Dph3): dph3delta (deletion, experimental phenotypic) PMID:25373780
- efc25 (Ras guanine nucleotide exchange factor efc25): efc25delta (deletion, experimental phenotypic) PMID:25373780
- elp3 (elongator complex histone acetyltransferase subunit Elp3): elp3delta (deletion, experimental phenotypic) PMID:25373780
- elp4 (elongator complex subunit Elp4): elp4delta (deletion, experimental phenotypic) PMID:25373780
- elp6 (elongator complex subunit Elp6): elp6delta (deletion, experimental phenotypic) PMID:25373780
- emc6 (protein Emc6): emc6delta (deletion, experimental phenotypic) PMID:25373780
- emr1 (ermes regulator Emr1): emr1delta (deletion, experimental phenotypic) PMID:25373780
- end4 (clathrin adaptor End4): end4delta (deletion, experimental phenotypic) PMID:25373780
- erd1 (EXS domain-containing protein): erd1delta (deletion, experimental phenotypic) PMID:25373780
- etf1 (electron transfer flavoprotein alpha subunit): etf1delta (deletion, experimental phenotypic) PMID:25373780
- gdh1 (NADP-specific glutamate dehydrogenase Gdh1): gdh1delta (deletion, experimental phenotypic) PMID:25373780
- gpa2 (heterotrimeric G protein alpha-2 subunit Gpa2): gpa2delta (deletion, experimental phenotypic) PMID:25373780
- hem14 (protoporphyrinogen oxidase): hem14delta (deletion, experimental phenotypic) PMID:25373780
- kti12 (elongator complex-associated protein Kti2): kti12delta (deletion, experimental phenotypic) PMID:25373780
- lsd1 (histone demethylase SWIRM1): lsd1delta (deletion, experimental phenotypic) PMID:25373780
- ltv1 (ribosome biogenesis protein Ltv1): ltv1delta (deletion, experimental phenotypic) PMID:25373780
- mcl1 (DNA polymerase alpha accessory factor Mcl1): mcl1delta (deletion, experimental phenotypic) PMID:25373780
- med18 (mediator complex subunit Med18): med18delta (deletion, experimental phenotypic) PMID:25373780
- med20 (mediator complex subunit Med20): med20delta (deletion, experimental phenotypic) PMID:25373780
- met14 (adenylyl-sulfate kinase): met14delta (deletion, experimental phenotypic) PMID:25373780
- meu29 (protein meu29): meu29delta (deletion, experimental phenotypic) PMID:25373780
- mga2 (IPT/TIG ankyrin repeat-containing transcription regulator): mga2delta (deletion, experimental phenotypic) PMID:25373780
- mms1 (E3 ubiquitin ligase complex subunit Mms1): mms1delta (deletion, experimental phenotypic) PMID:25373780
- mpn1 (3'-5'-RNA exonuclease Mpn1): mpn1delta (deletion, experimental phenotypic) PMID:25373780
- mre11 (Mre11 nuclease): mre11delta (deletion, experimental phenotypic) PMID:25373780
- mrpl1 (mitochondrial 54S ribosomal protein uL1m): mrpl1delta (deletion, experimental phenotypic) PMID:25373780
- mso1 (exocytic docking protein Mso1): mso1delta (deletion, experimental phenotypic) PMID:25373780
- mtq2 (eRF1 methyltransferase Mtq2): mtq2delta (deletion, experimental phenotypic) PMID:25373780
- mtx1 (metaxin 1): mtx1delta (deletion, experimental phenotypic) PMID:25373780
- mug132 (protein Mug132): mug132delta (deletion, experimental phenotypic) PMID:25373780
- myo1 (myosin I myo1): myo1delta (deletion, experimental phenotypic) PMID:25373780
- nab3 (poly(A)-binding protein Nab3): nab3delta (deletion, experimental phenotypic) PMID:25373780
- osr2 (potassium channel subunit): osr2delta (deletion, experimental phenotypic) PMID:25373780
- paf1 (RNA polymerase II-associated Paf1 complex protein): paf1delta (deletion, experimental phenotypic) PMID:25373780
- pep3 (ubiquitin-protein ligase E3): pep3delta (deletion, experimental phenotypic) PMID:25373780
- php5 (CCAAT-binding factor complex histone fold subunit Php5): php5delta (deletion, experimental phenotypic) PMID:25373780
- pit1 (serine/threonine protein kinase Pit1): pit1delta (deletion, experimental phenotypic) PMID:25373780
- pka1 (cAMP-dependent protein kinase catalytic subunit Pka1): pka1delta (deletion, experimental phenotypic) PMID:25373780
- pmt1 (DNA methyltransferase): pmt1delta (deletion, experimental phenotypic) PMID:25373780
- png1 (chromatin modification-related protein): png1delta (deletion, experimental phenotypic) PMID:25373780
- pof3 (F-box protein Pof3): pof3delta (deletion, experimental phenotypic) PMID:25373780
- pom1 (DYRK family cell polarity protein kinase Pom1): pom1delta (deletion, experimental phenotypic) PMID:25373780
- pos1 (protein Pos1): pos1delta (deletion, experimental phenotypic) PMID:25373780
- ppk26 (PAN complex subunit Ppk26): pan302delta (deletion, experimental phenotypic) PMID:25373780
- pub1 (HECT-type ubiquitin-protein ligase E3 Pub1): pub1delta (deletion, experimental phenotypic) PMID:25373780
- puf4 (RNA-binding protein): puf4delta (deletion, experimental phenotypic) PMID:25373780
- rad50 (DNA repair protein Rad50): rad50delta (deletion, experimental phenotypic) PMID:25373780
- rad55 (DNA recombination mediator, RecA family ATPase Rad55/Rhp55): rad55delta (deletion, experimental phenotypic) PMID:25373780
- rad57 (DNA recombination mediator, RecA family ATPase Rad57/Rhp57): rad57delta (deletion, experimental phenotypic) PMID:25373780
- ral2 (Ras1-Scd pathway protein Ral2): ral2delta (deletion, experimental phenotypic) PMID:25373780
- rep2 (transcriptional activator MBF subunit Rep2): rep2delta (deletion, experimental phenotypic) PMID:25373780
- rga2 (putative Rho-type GTPase-activating protein Rga2): rga2delta (deletion, experimental phenotypic) PMID:25373780
- ria1 (GTPase Ria1): ria1delta (deletion, experimental phenotypic) PMID:25373780
- rpl1702 (60S ribosomal protein uL22): rpl1702delta (deletion, experimental phenotypic) PMID:25373780
- rpl2102 (60S ribosomal protein eL21): rpl2102delta (deletion, experimental phenotypic) PMID:25373780
- rpl901 (60S ribosomal protein L9): rpl901delta (deletion, experimental phenotypic) PMID:25373780
- rpn10 (proteasome regulatory particle base subunit RPN10): rpn10delta (deletion, experimental phenotypic) PMID:25373780
- rps1002 (40S ribosomal protein eS10): rps1002delta (deletion, experimental phenotypic) PMID:25373780
- rps1701 (40S ribosomal protein eS17): rps1701delta (deletion, experimental phenotypic) PMID:25373780
- rps2201 (40S ribosomal protein uS8): rps2201delta (deletion, experimental phenotypic) PMID:25373780
- rsc4 (RSC complex bromodomain subunit Rsc4): rsc4delta (deletion, experimental phenotypic) PMID:25373780
- rtr1 (RNA polymerase II CTD phosphatase Rtr1): rtr1delta (deletion, experimental phenotypic) PMID:25373780
- rxt2 (Clr6 and Rpd3L histone deacetylase complex subunit Rxt2): rxt2delta (deletion, experimental phenotypic) PMID:25373780
- sal3 (karyopherin/importin beta family nuclear import signal receptor Sal3): sal3delta (deletion, experimental phenotypic) PMID:25373780
- sbh1 (translocon beta subunit Sbh1): sbh1delta (deletion, experimental phenotypic) PMID:25373780
- scd2 (Cdc42 GTPase complex scaffold subunit Scd2): scd2delta (deletion, experimental phenotypic) PMID:25373780
- sce3 (translation initiation factor): sce3delta (deletion, experimental phenotypic) PMID:25373780
- sec2302 (COPII cargo receptor subunit Sec23b): sec2302delta (deletion, experimental phenotypic) PMID:25373780
- set1 (histone H3-K4 methyltransferase Set1): set1delta (deletion, experimental phenotypic) PMID:25373780
- sft1 (SNARE protein Sft1): sft1delta (deletion, experimental phenotypic) PMID:25373780
- sgf29 (SAGA complex subunit Sgf29): sgf29delta (deletion, experimental phenotypic) PMID:25373780
- shd1 (Sla1 family protein Shd1): shd1delta (deletion, experimental phenotypic) PMID:25373780
- shk2 (PAK-like kinase Shk2): shk2+ (wild_type, Overexpression, microscopy) PMID:9660817
- sin1 (MAP kinase-interacting protein Sin1): sin1delta (deletion, experimental phenotypic) PMID:25373780
- spf1 (Set1C PHD finger subunit Spf1): spf1delta (deletion, experimental phenotypic) PMID:25373780
- spg4 (AAA domain-containing protein): spg4delta (deletion, experimental phenotypic) PMID:25373780
- SPOM_SPAC14C4.10C (Nudix family hydrolase): SPAC14C4.10cdelta (deletion, experimental phenotypic) PMID:25373780
- SPOM_SPAC227.17C (uncharacterized protein): rea1delta (deletion, experimental phenotypic) PMID:25373780
- SPOM_SPBC16G5.07C (prohibitin): sto1delta (deletion, experimental phenotypic) PMID:25373780
- SPOM_SPBC17A3.05C (J domain-containing protein): SPBC17A3.05cdelta (deletion, experimental phenotypic) PMID:25373780
- SPOM_SPBC19C2.10 (BAR adaptor protein): SPBC19C2.10delta (deletion, experimental phenotypic) PMID:25373780
- SPOM_SPBC25B2.08 (uncharacterized protein): SPBC25B2.08delta (deletion, experimental phenotypic) PMID:25373780
- SPOM_SPBP35G2.04C (uncharacterized protein): SPBP35G2.04cdelta (deletion, experimental phenotypic) PMID:25373780
- sro7 (Lgl family protein): sro7delta (deletion, experimental phenotypic) PMID:25373780
- srs2 (UvrD subfamily ATP-dependent DNA helicase): srs2delta (deletion, experimental phenotypic) PMID:25373780
- svf1 (ER to Golgi ceramide transport protein, lipocalin superfamily Svf1): svf1delta (deletion, experimental phenotypic) PMID:25373780
- swd1 (Set1C complex subunit Swd1): swd1delta (deletion, experimental phenotypic) PMID:25373780
- tea1 (cell end marker Tea1): tea1delta (deletion, experimental phenotypic) PMID:25373780
- tea2 (kinesin family plus-end directed microtubule motor Tea2): tea2delta (deletion, experimental phenotypic) PMID:25373780
- tea3 (cell end marker Tea3): tea3delta (deletion, experimental phenotypic) PMID:25373780
- tif310 (translation initiation factor eIF3j (p35)): tif310delta (deletion, experimental phenotypic) PMID:25373780
- tom7 (mitochondrial TOM complex subunit Tom7): tom7delta (deletion, experimental phenotypic) PMID:25373780
- tos4 (transcription factor): tos4delta (deletion, experimental phenotypic) PMID:25373780
- trm112 (methyltransferase complex regulatory subunit Trm112): trm112delta (deletion, experimental phenotypic) PMID:25373780
- trp1322 (TRP-like ion channel protein): trp1322delta (deletion, experimental phenotypic) PMID:25373780
- tsr401 (20S rRNA accumulation protein 4): tsr401delta (deletion, experimental phenotypic) PMID:25373780
- tup12 (transcriptional corepressor Tup12): tup12delta (deletion, experimental phenotypic) PMID:25373780
- ubi1 (ubiquitin-60S ribosomal protein L40 fusion protein): ubi1delta (deletion, experimental phenotypic) PMID:25373780
- upf1 (ATP-dependent RNA helicase Upf1): upf1delta (deletion, experimental phenotypic) PMID:25373780
- ura3 (dihydroorotate dehydrogenase): ura3delta (deletion, experimental phenotypic) PMID:25373780
- utp502 (ribonucleoprotein complex protein Utp502): utp502delta (deletion, experimental phenotypic) PMID:25373780
- vac7 (protein vac7): vac7delta (deletion, experimental phenotypic) PMID:25373780
- vps16 (HOPS complex subunit Vps16): vps16delta (deletion, experimental phenotypic) PMID:25373780
- vps25 (ESCRT-II subunit protein VPS25): vps25delta (deletion, experimental phenotypic) PMID:25373780
- vps32 (ESCRT-III subunit protein Vps32): vps32delta (deletion, experimental phenotypic) PMID:25373780
- vps36 (ESCRT-II subunit protein VPS36): vps36delta (deletion, experimental phenotypic) PMID:25373780
- wat1 (TOR complex subunit Wat1): wat1delta (deletion, experimental phenotypic) PMID:25373780
- wbp4 (WW domain-binding protein 4): wbp4delta (deletion, experimental phenotypic) PMID:25373780
- wis1 (mitogen-activated protein kinase kinase Wis1): wis1delta (deletion, experimental phenotypic) PMID:25373780
- yap18 (ENTH/VHS domain protein): yap18delta (deletion, experimental phenotypic) PMID:25373780
- ypa1 (type 2A protein phosphatase regulator): ypa1delta (deletion, experimental phenotypic) PMID:25373780
- ypa2 (serine/threonine-protein phosphatase 2A activator 2): ypa2delta (deletion, experimental phenotypic) PMID:25373780
- zds1 (zds family phosphatase type A regulator Zds1): zds1delta (deletion, experimental phenotypic) PMID:25373780
- zfs1 (zinc finger protein): zfs1delta (deletion, experimental phenotypic) PMID:25373780

Phenotype: viable vegetative cell with abnormal cell shape
A cell phenotype in which a cell is viable, and cell shape is altered in the vegetative growth phase of the life cycle.
Identifier: FYPO:0002197
Synonyms: viable, abnormal cell shape during vegetative growth
Parent terms: is a viable vegetative cell; is a abnormal vegetative cell shape
Child terms with annotated genes: viable elongated vegetative cell (385); viable vegetative cell, abnormal cell shape, normal cell size (215); viable thin vegetative cell (4); viable stubby vegetative cell (85); viable tapered vegetative cell (7); viable curved vegetative cell (72); viable spheroid vegetative cell (60); viable swollen vegetative cell with abnormal cell shape (13); viable pear-shaped vegetative cell (15); viable lemon-shaped cell (2); viable vegetative cell enlarged around nucleus (1); T-shaped vegetative cell (26)
